Transcription factor: ARID5B (AT-rich interaction domain 5B)
Species: Homo sapiens
Database: ChEA3 tissue library, prostate
Content: genes co-expressed with the factor in samples of this tissue

Co-expressed genes (300):
MACF1, KIAA1217, KMT2A, HIPK3, RC3H1, TCF7L2, ASH1L, MYO9A, CHD2, PCF11, VPS13D, RUFY3, AKAP13, MAML2, AFF1, EGR2, RAPGEF2, RNF169, DENND4A, SMG1, TCP11L2, DICER1, SBF2, KCND3, RBM47,
ANKRD12, FOXO1, ARHGAP12, EP300, CREBBP, RESF1, CTNND1, MDM4, EPC1, INO80D, CHD9, ETV6, ZNF292, PPP1R12B, HIVEP3, RORA, PARVA, PELI2, PGM2L1, TET2, CREBRF, SMG1P3, CLEC2D, KMT2E, KDM7A,
GAB2, NOTCH2NLA, PARD3B, FMN1, HIVEP1, MED13L, RAB3IP, AHNAK, PBX1, ELF2, DIP2C-AS1, MTUS1, CLMN, SMG1P1, LRCH1, VMP1, SYNE2, BPTF, RP11-274B21.1, BRAF, ZNF407, CEP350, NFIA, ATXN1, PATJ,
RASEF, FBXL20, SYNJ2, PRKCH, RFFL, ATXN7, CYLD, AAK1, CCSER2, DAAM1, FARP1, MGA, USP53, UTY, LRRC4, BAZ2B, HERC1, NPIPB4, SETBP1, DNHD1, SYTL4, NHSL2, ZNF641, FRMD4A, NFAT5,
NT5DC3, VPS13C, NBEA, CDKL5, SHANK2, LPP, ERC1, AC016549.1, AGO3, RNF213, CFLAR, XRN1, ANKRD36C, GOLGB1, MRTFB, RIC3, FNBP4, INSR, TET1, ATF7IP, RGPD6, RP11-437B10.1, RALGAPA1, BTRC, MTMR10,
LCOR, USF3, SH3D19, KMT2C, SMG1P4, ARHGAP26, TACC2, SVIL, ATXN2, TNRC6B, NOTCH2, RSF1, FBXO32, PRDM2, BLTP1, DACH1, GARRE1, ATG2B, BACH1, CREB3L1, JMJD1C, REL, KLF3, FNIP2, NIPBL,
INSYN2A, TRIM44, CCDC186, CA5B, IL6ST, KANSL1, NHLRC2, USP6NL, USP47, NBPF9, UTRN, HOOK3, TTC17, PLEKHA5, GOLGA4, WDFY3, MYO5C, CACNB2, SPEN, NFATC2, SOD2, CRYBG3, ARIH1, PPP1R13B, MINDY2,
ADRB1, CLEC16A, FAM107B, LRRTM2, KLF6, EGR1, ARID1B, FAM135A, APOL6, KIF13B, RSPH3, SORBS1, PIEZO2, USP34, HELB, NBPF19, CGNL1, REV3L, ZHX2, SLMAP, DOCK9, GCC2, ZEB1, UACA, ZBTB20,
PLXDC2, DACT1, SOCS2, BRD10, TACC1, ARHGEF12, CREB3L2, RASGEF1B, CYP3A5, ESRRG, MPPED2, ZBED6, SLC2A3, RNF152, ZNF354B, TSHZ2, VPS53, ADGRE2, RP11-347C12.1, BCO2, PHF3, TMEM178B, ANKRD36, TIAM2, MLLT10,
ZNF460, CACNA1C, RABGAP1L, CRTC3, PHF21A, CARINH, ARHGAP17, ZNF37A, LRRC37A3, TNRC6C, ARHGAP32, ZFP36, CRYBG1, RGPD5, ZNF483, ARHGEF7, UBN2, UBR4, PCCA, POU5F2, HELZ, ZNF506, ARL17B, SATB1, LARGE1,
C2CD3, MBD5, FOXP1, ZNF264, STARD13, ANKRD36B, FAM120B, SLC24A1, SETD2, ATAD2B, GPR183, XRRA1, ZNF33A, ZNF609, ZNF430, MPDZ, ADAMTS9, TBC1D12, SLC25A16, CRY2, SIK2, RREB1, ZNF562, FAM13C, TSSC2,
MAML3, EMP1, BCL2, NUTM2D, UBAP1L, MARF1, LRRFIP1, HMCN1, POU2F1, CHD7, TBCK, ZNF493, INTS6, CDC50B, ALDH1A3, SFT2D2, AF111168.1, TCAF2, ITGAX, SYT15, PEAK1, SHROOM4, ZNF814, NOPCHAP1, SLF2
